Organism: Homo sapiens
Source: Enrichr library Rare Diseases AutoRIF ARCHS4 Predictions
Set type: genes associated with a disease
Resource: https://amp.pharm.mssm.edu/geneshot/

Genes (200):
A1BG, A1CF, AADAC, ABCB11, ABCB4, ABCC6, ABCG5, ABCG8, ACMSD, ACOT12, ACOX2, ACSM2A, ACSM2B, ACSM5, ADH1A, ADH1B, ADH1C, ADH4, ADH6, AFM, AGXT, AGXT2, AKR1C4, ALB, ALDH4A1,
AMBP, ANG, ANGPTL3, AOX1, APCS, APOA5, APOC1, APOC2, APOC3, APOC4-APOC2, APOF, APOH, ARG1, ASGR2, BAAT, BHMT, BHMT2, C2, C3, C3P1, C4A, C4BPA, C5, C6, C8A,
C8B, C9, CES1, CFB, CFH, CFHR1, CFHR2, CFHR3, CFHR4, CFHR5, CFI, CPB2, CPN2, CYP2A6, CYP2A7, CYP2B6, CYP2C18, CYP2C8, CYP2C9, CYP2D6, CYP2E1, CYP2J2, CYP3A4, CYP4A11, CYP4A22,
CYP4F2, CYP4F3, CYP8B1, DIO1, DMGDH, DPYS, EHHADH, ENTPD5, EPHX1, F11, F12, F13B, F2, F5, F7, F9, FETUB, FGA, FGB, FGG, FGL1, FMO3, FMO5, FTCD, G6PC1,
GATM, GBP7, GC, GCKR, GJB1, GLYAT, GLYATL1, GLYCTK, GNMT, GYS2, HABP2, HAO1, HAO2, HGD, HGFAC, HNF4A, HP, HPD, HPN, HPR, HPX, HRG, HSD17B6, HYAL1, INHBC,
ITIH1, ITIH3, ITIH4, KLKB1, KNG1, LPA, LRG1, MASP2, MAT1A, MBL2, MST1, MTND4P20, NAT2, NR1H4, NR1I2, ORM1, ORM2, OTC, PAH, PCK1, PCK2, PGLYRP2, PIPOX, PLA2G12B, PLG,
PLGLB2, PON1, POR, PROC, PRODH2, PTGR1, RBP4, RBP5, RGN, RP11-400G3.5, RP4-608O15.3, RP5-966M1.6, SAA4, SDS, SEC16B, SERPINA1, SERPINA10, SERPINA4, SERPINC1, SERPIND1, SERPINF2, SHMT1, SLC10A1, SLC17A4, SLC22A1,
SLC22A10, SLC22A7, SLC25A47, SLC27A2, SLC28A1, SLC2A2, SLC38A3, SLCO1B1, SULT2A1, TAT, TDO2, TF, TMPRSS6, TSKU, UGT1A1, UGT1A3, UGT1A4, UGT1A9, UGT2B10, UGT2B15, UGT2B4, UGT2B7, UROC1, VNN1, VTN

Set: Crigler Najjar syndrome type 2
